ZFY (zinc finger protein Y-linked)
Homo sapiens, TransmiR v3, ChIP-seq

Level 1: binding at a predicted promoter (256):
hsa-mir-6782, hsa-mir-1199, hsa-mir-5696, hsa-mir-7155, hsa-mir-4701, hsa-mir-548ak, hsa-mir-1179, hsa-mir-3134, hsa-mir-24-1, hsa-mir-639, hsa-mir-4666a, hsa-mir-7-3, hsa-mir-1301, hsa-mir-301a, hsa-mir-3199-1, hsa-mir-6791, hsa-mir-1303, hsa-mir-3200, hsa-mir-1290, hsa-mir-23b, hsa-mir-6835, hsa-mir-6764, hsa-mir-6859-2, hsa-mir-4678, hsa-mir-4754,
hsa-mir-7-1, hsa-mir-3663, hsa-mir-9903, hsa-mir-3184, hsa-mir-1184-3, hsa-mir-12129, hsa-mir-4757, hsa-mir-1206, hsa-mir-6090, hsa-mir-11401, hsa-mir-1843, hsa-mir-3913-1, hsa-mir-6842, hsa-mir-10399, hsa-mir-12122, hsa-mir-4256, hsa-mir-3180-4, hsa-mir-4641, hsa-mir-3661, hsa-mir-612, hsa-mir-3198-2, hsa-mir-718, hsa-mir-5707, hsa-mir-6770-2, hsa-mir-938,
hsa-mir-6858, hsa-mir-4520-2, hsa-mir-6742, hsa-mir-4673, hsa-mir-5187, hsa-mir-593, hsa-mir-34a, hsa-mir-1915, hsa-mir-454, hsa-mir-3678, hsa-mir-6505, hsa-mir-26a-2, hsa-mir-6089-1, hsa-mir-6792, hsa-mir-4797, hsa-mir-1205, hsa-mir-9718, hsa-mir-3908, hsa-mir-563, hsa-mir-6788, hsa-mir-3180-5, hsa-mir-582, hsa-mir-651, hsa-mir-1224, hsa-mir-4680,
hsa-mir-3180-1, hsa-mir-12121, hsa-mir-196a-1, hsa-mir-505, hsa-mir-3139, hsa-mir-12119, hsa-mir-5708, hsa-mir-4800, hsa-mir-6834, hsa-mir-1225, hsa-mir-3622b, hsa-mir-12115, hsa-mir-3195, hsa-mir-107, hsa-mir-10397, hsa-mir-8075, hsa-mir-4714, hsa-mir-657, hsa-mir-3183, hsa-mir-4514, hsa-mir-4746, hsa-mir-3650, hsa-mir-4508, hsa-mir-670, hsa-mir-6081,
hsa-mir-3605, hsa-mir-320e, hsa-mir-3180-2, hsa-mir-153-1, hsa-mir-2861, hsa-mir-548f-3, hsa-mir-4745, hsa-mir-12132, hsa-mir-4734, hsa-mir-3671, hsa-mir-6798, hsa-mir-9851, hsa-mir-613, hsa-mir-3928, hsa-mir-21, hsa-mir-1302-5, hsa-mir-1184-2, hsa-mir-9899, hsa-mir-548aw, hsa-mir-3155a, hsa-mir-548t, hsa-mir-4712, hsa-mir-12130, hsa-mir-5194, hsa-mir-1207,
hsa-mir-7-2, hsa-mir-153-2, hsa-mir-4488, hsa-mir-6777, hsa-mir-604, hsa-mir-3124, hsa-mir-3180-3, hsa-mir-1250, hsa-mir-4640, hsa-let-7f-2, hsa-mir-8082, hsa-mir-30b, hsa-mir-10400, hsa-mir-30d, hsa-mir-190a, hsa-mir-3921, hsa-mir-326, hsa-mir-26a-1, hsa-mir-4304, hsa-mir-4466, hsa-mir-618, hsa-mir-4664, hsa-mir-3665, hsa-mir-6529, hsa-mir-4442,
hsa-mir-3132, hsa-mir-1284, hsa-mir-4726, hsa-mir-4638, hsa-mir-5787, hsa-mir-7112, hsa-mir-4309, hsa-mir-98, hsa-mir-3190, hsa-mir-7703, hsa-mir-1183, hsa-mir-27b, hsa-mir-101-1, hsa-mir-6889, hsa-mir-6796, hsa-mir-3913-2, hsa-mir-5002, hsa-mir-6745, hsa-mir-129-2, hsa-mir-301b, hsa-mir-4753, hsa-mir-6787, hsa-mir-5704, hsa-mir-338, hsa-mir-1302-3,
hsa-mir-6823, hsa-mir-4793, hsa-mir-9898, hsa-mir-1302-2, hsa-mir-574, hsa-mir-1184-1, hsa-mir-4999, hsa-mir-146b, hsa-mir-606, hsa-mir-335, hsa-mir-4660, hsa-mir-3909, hsa-mir-3960, hsa-mir-4492, hsa-mir-3649, hsa-mir-4796, hsa-mir-12114, hsa-mir-548v, hsa-mir-4505, hsa-mir-10393, hsa-mir-10523, hsa-mir-12135, hsa-mir-5692c-2, hsa-mir-3610, hsa-mir-3188,
hsa-mir-130b, hsa-mir-1302-10, hsa-mir-219a-1, hsa-mir-1538, hsa-mir-8072, hsa-mir-5004, hsa-mir-4674, hsa-mir-4758, hsa-mir-486-1, hsa-mir-12127, hsa-mir-10395, hsa-mir-5093, hsa-mir-3198-1, hsa-mir-3975, hsa-mir-5693, hsa-mir-10394, hsa-mir-8065, hsa-mir-3178, hsa-mir-1302-9, hsa-mir-5703, hsa-mir-10398, hsa-mir-4787, hsa-mir-4515, hsa-mir-4665, hsa-mir-4728,
hsa-mir-6131, hsa-mir-4285, hsa-mir-10392, hsa-mir-4733, hsa-mir-4785, hsa-mir-4731, hsa-mir-4522, hsa-mir-548n, hsa-mir-6511a-2, hsa-mir-1243, hsa-mir-12136, hsa-mir-33b, hsa-mir-595, hsa-mir-7705, hsa-mir-23c, hsa-mir-6129, hsa-mir-617, hsa-mir-6073, hsa-mir-4695, hsa-mir-10396a, hsa-mir-8078, hsa-mir-6892, hsa-mir-197, hsa-mir-4737, hsa-mir-1234,
hsa-mir-568, hsa-mir-1272, hsa-mir-3648-2, hsa-mir-6083, hsa-mir-6880, hsa-mir-4716

Level 2: binding at a promoter supported by high-throughput data (555):
hsa-let-7a-1, hsa-let-7d, hsa-let-7f-1, hsa-let-7g, hsa-let-7i, hsa-mir-101-2, hsa-mir-103a-1, hsa-mir-103a-2, hsa-mir-106b, hsa-mir-1178, hsa-mir-1180, hsa-mir-1181, hsa-mir-1204, hsa-mir-1226, hsa-mir-1227, hsa-mir-1229, hsa-mir-1233-1, hsa-mir-1233-2, hsa-mir-1236, hsa-mir-1237, hsa-mir-1238, hsa-mir-1248, hsa-mir-1253, hsa-mir-1254-1, hsa-mir-1255a,
hsa-mir-1255b-2, hsa-mir-1266, hsa-mir-1268b, hsa-mir-1271, hsa-mir-1273c, hsa-mir-1273d, hsa-mir-1273f, hsa-mir-1273g, hsa-mir-1276, hsa-mir-1278, hsa-mir-128-1, hsa-mir-1281, hsa-mir-1285-1, hsa-mir-1287, hsa-mir-1288, hsa-mir-1289-1, hsa-mir-1291, hsa-mir-1292, hsa-mir-1293, hsa-mir-1296, hsa-mir-1302-11, hsa-mir-1302-4, hsa-mir-1304, hsa-mir-1306, hsa-mir-1307,
hsa-mir-1322, hsa-mir-1343, hsa-mir-140, hsa-mir-146a, hsa-mir-148b, hsa-mir-151a, hsa-mir-1537, hsa-mir-1539, hsa-mir-15a, hsa-mir-15b, hsa-mir-16-1, hsa-mir-16-2, hsa-mir-17, hsa-mir-182, hsa-mir-1825, hsa-mir-183, hsa-mir-185, hsa-mir-186, hsa-mir-18a, hsa-mir-1908, hsa-mir-1909, hsa-mir-191, hsa-mir-1914, hsa-mir-192, hsa-mir-194-2,
hsa-mir-19a, hsa-mir-19b-1, hsa-mir-20a, hsa-mir-210, hsa-mir-2116, hsa-mir-2277, hsa-mir-2278, hsa-mir-2467, hsa-mir-25, hsa-mir-26b, hsa-mir-28, hsa-mir-2909, hsa-mir-29b-2, hsa-mir-29c, hsa-mir-3064, hsa-mir-30c-1, hsa-mir-30e, hsa-mir-3115, hsa-mir-3116-1, hsa-mir-3121, hsa-mir-3128, hsa-mir-3130-2, hsa-mir-3133, hsa-mir-3136, hsa-mir-3137,
hsa-mir-3138, hsa-mir-3140, hsa-mir-3142, hsa-mir-3144, hsa-mir-3146, hsa-mir-3150a, hsa-mir-3153, hsa-mir-3157, hsa-mir-3158-1, hsa-mir-3160-1, hsa-mir-3162, hsa-mir-3164, hsa-mir-3165, hsa-mir-3170, hsa-mir-3173, hsa-mir-3176, hsa-mir-3177, hsa-mir-3179-1, hsa-mir-3179-4, hsa-mir-3181, hsa-mir-3191, hsa-mir-3192, hsa-mir-3199-2, hsa-mir-32, hsa-mir-3202-1,
hsa-mir-320a, hsa-mir-320b-2, hsa-mir-324, hsa-mir-339, hsa-mir-33a, hsa-mir-340, hsa-mir-345, hsa-mir-3607, hsa-mir-3609, hsa-mir-3611, hsa-mir-3613, hsa-mir-3614, hsa-mir-3618, hsa-mir-3620, hsa-mir-3621, hsa-mir-3646, hsa-mir-3651, hsa-mir-3652, hsa-mir-3653, hsa-mir-3654, hsa-mir-3655, hsa-mir-3656, hsa-mir-3657, hsa-mir-3658, hsa-mir-3662,
hsa-mir-3677, hsa-mir-3679, hsa-mir-3680-1, hsa-mir-3680-2, hsa-mir-3691, hsa-mir-3692, hsa-mir-378d-2, hsa-mir-378g, hsa-mir-378j, hsa-mir-3912, hsa-mir-3916, hsa-mir-3917, hsa-mir-3936, hsa-mir-3939, hsa-mir-3940, hsa-mir-3941, hsa-mir-3942, hsa-mir-3944, hsa-mir-423, hsa-mir-425, hsa-mir-4257, hsa-mir-4263, hsa-mir-4292, hsa-mir-4295, hsa-mir-4306,
hsa-mir-4308, hsa-mir-4315-1, hsa-mir-4315-2, hsa-mir-4317, hsa-mir-4320, hsa-mir-4326, hsa-mir-4422, hsa-mir-4424, hsa-mir-4427, hsa-mir-4434, hsa-mir-4438, hsa-mir-4440, hsa-mir-4441, hsa-mir-4444-1, hsa-mir-4448, hsa-mir-4449, hsa-mir-4453, hsa-mir-4458, hsa-mir-4467, hsa-mir-4469, hsa-mir-4470, hsa-mir-4485, hsa-mir-4489, hsa-mir-4498, hsa-mir-4499,
hsa-mir-4503, hsa-mir-4504, hsa-mir-4506, hsa-mir-4511, hsa-mir-4512, hsa-mir-4517, hsa-mir-4519, hsa-mir-4523, hsa-mir-4525, hsa-mir-4534, hsa-mir-4535, hsa-mir-4633, hsa-mir-4635, hsa-mir-4637, hsa-mir-4639, hsa-mir-4642, hsa-mir-4644, hsa-mir-4646, hsa-mir-4647, hsa-mir-4651, hsa-mir-4654, hsa-mir-4655, hsa-mir-4657, hsa-mir-4658, hsa-mir-4659a,
hsa-mir-4663, hsa-mir-4667, hsa-mir-4668, hsa-mir-4672, hsa-mir-4676, hsa-mir-4677, hsa-mir-4681, hsa-mir-4685, hsa-mir-4687, hsa-mir-4688, hsa-mir-4690, hsa-mir-4691, hsa-mir-4700, hsa-mir-4706, hsa-mir-4707, hsa-mir-4709, hsa-mir-4720, hsa-mir-4721, hsa-mir-4722, hsa-mir-4723, hsa-mir-4727, hsa-mir-4729, hsa-mir-4730, hsa-mir-4738, hsa-mir-4741,
hsa-mir-4742, hsa-mir-4743, hsa-mir-4744, hsa-mir-4747, hsa-mir-4748, hsa-mir-4749, hsa-mir-4750, hsa-mir-4751, hsa-mir-4755, hsa-mir-4761, hsa-mir-4762, hsa-mir-4765, hsa-mir-4766, hsa-mir-4769, hsa-mir-4771-2, hsa-mir-4774, hsa-mir-4775, hsa-mir-4777, hsa-mir-4779, hsa-mir-4781, hsa-mir-4782, hsa-mir-4784, hsa-mir-4786, hsa-mir-4795, hsa-mir-4804,
hsa-mir-484, hsa-mir-491, hsa-mir-499a, hsa-mir-5000, hsa-mir-5001, hsa-mir-5006, hsa-mir-5009, hsa-mir-5010, hsa-mir-5047, hsa-mir-5089, hsa-mir-5090, hsa-mir-5091, hsa-mir-5092, hsa-mir-5094, hsa-mir-5095, hsa-mir-5096, hsa-mir-5192, hsa-mir-5193, hsa-mir-544b, hsa-mir-548a-3, hsa-mir-548ac, hsa-mir-548al, hsa-mir-548am, hsa-mir-548ar, hsa-mir-548at,
hsa-mir-548b, hsa-mir-548bb, hsa-mir-548d-1, hsa-mir-548e, hsa-mir-548k, hsa-mir-548l, hsa-mir-548o-2, hsa-mir-548s, hsa-mir-548u, hsa-mir-550a-1, hsa-mir-550a-2, hsa-mir-550a-3, hsa-mir-553, hsa-mir-554, hsa-mir-555, hsa-mir-556, hsa-mir-5572, hsa-mir-558, hsa-mir-5581, hsa-mir-5582, hsa-mir-5584, hsa-mir-5585, hsa-mir-5587, hsa-mir-5588, hsa-mir-559,
hsa-mir-562, hsa-mir-564, hsa-mir-567, hsa-mir-5687, hsa-mir-5690, hsa-mir-5697, hsa-mir-5699, hsa-mir-5706, hsa-mir-576, hsa-mir-578, hsa-mir-579, hsa-mir-580, hsa-mir-584, hsa-mir-586, hsa-mir-588, hsa-mir-589, hsa-mir-590, hsa-mir-591, hsa-mir-597, hsa-mir-600, hsa-mir-601, hsa-mir-603, hsa-mir-607, hsa-mir-6070, hsa-mir-6075,
hsa-mir-6079, hsa-mir-608, hsa-mir-6084, hsa-mir-609, hsa-mir-611, hsa-mir-6125, hsa-mir-6132, hsa-mir-616, hsa-mir-619, hsa-mir-620, hsa-mir-621, hsa-mir-623, hsa-mir-624, hsa-mir-625, hsa-mir-626, hsa-mir-627, hsa-mir-628, hsa-mir-630, hsa-mir-632, hsa-mir-635, hsa-mir-636, hsa-mir-637, hsa-mir-638, hsa-mir-640, hsa-mir-641,
hsa-mir-644a, hsa-mir-647, hsa-mir-648, hsa-mir-6501, hsa-mir-6506, hsa-mir-6508, hsa-mir-6511a-1, hsa-mir-6511b-1, hsa-mir-6511b-2, hsa-mir-6512, hsa-mir-6513, hsa-mir-6514, hsa-mir-6515, hsa-mir-6516, hsa-mir-658, hsa-mir-659, hsa-mir-664a, hsa-mir-664b, hsa-mir-671, hsa-mir-6717, hsa-mir-6727, hsa-mir-6728, hsa-mir-6729, hsa-mir-6732, hsa-mir-6733,
hsa-mir-6734, hsa-mir-6735, hsa-mir-6737, hsa-mir-6739, hsa-mir-6740, hsa-mir-6741, hsa-mir-6743, hsa-mir-6747, hsa-mir-6748, hsa-mir-6749, hsa-mir-6750, hsa-mir-6751, hsa-mir-6752, hsa-mir-6753, hsa-mir-6754, hsa-mir-6755, hsa-mir-6758, hsa-mir-6759, hsa-mir-6761, hsa-mir-6762, hsa-mir-6766, hsa-mir-6768, hsa-mir-6769a, hsa-mir-6770-1, hsa-mir-6770-3,
hsa-mir-6772, hsa-mir-6773, hsa-mir-6775, hsa-mir-6776, hsa-mir-6778, hsa-mir-6779, hsa-mir-6780a, hsa-mir-6780b, hsa-mir-6781, hsa-mir-6783, hsa-mir-6784, hsa-mir-6785, hsa-mir-6786, hsa-mir-6789, hsa-mir-6790, hsa-mir-6793, hsa-mir-6797, hsa-mir-6800, hsa-mir-6801, hsa-mir-6802, hsa-mir-6803, hsa-mir-6804, hsa-mir-6805, hsa-mir-6806, hsa-mir-6807,
hsa-mir-6810, hsa-mir-6812, hsa-mir-6813, hsa-mir-6816, hsa-mir-6817, hsa-mir-6818, hsa-mir-6819, hsa-mir-6820, hsa-mir-6822, hsa-mir-6824, hsa-mir-6825, hsa-mir-6826, hsa-mir-6827, hsa-mir-6829, hsa-mir-6830, hsa-mir-6832, hsa-mir-6837, hsa-mir-6838, hsa-mir-6839, hsa-mir-6840, hsa-mir-6843, hsa-mir-6844, hsa-mir-6845, hsa-mir-6846, hsa-mir-6847,
hsa-mir-6848, hsa-mir-6849, hsa-mir-6850, hsa-mir-6851, hsa-mir-6852, hsa-mir-6853, hsa-mir-6854, hsa-mir-6855, hsa-mir-6856, hsa-mir-6857, hsa-mir-6859-1, hsa-mir-6859-3, hsa-mir-6861, hsa-mir-6862-1, hsa-mir-6862-2, hsa-mir-6864, hsa-mir-6865, hsa-mir-6866, hsa-mir-6868, hsa-mir-6869, hsa-mir-6870, hsa-mir-6871, hsa-mir-6873, hsa-mir-6874, hsa-mir-6876,
hsa-mir-6877, hsa-mir-6878, hsa-mir-6879, hsa-mir-6881, hsa-mir-6882, hsa-mir-6884, hsa-mir-6885, hsa-mir-6888, hsa-mir-6890, hsa-mir-6893, hsa-mir-6894, hsa-mir-6895, hsa-mir-7106, hsa-mir-7107, hsa-mir-7108, hsa-mir-7110, hsa-mir-7111, hsa-mir-7113, hsa-mir-7114, hsa-mir-7150, hsa-mir-7161, hsa-mir-744, hsa-mir-760, hsa-mir-761, hsa-mir-762,
hsa-mir-765, hsa-mir-769, hsa-mir-7704, hsa-mir-7706, hsa-mir-7851, hsa-mir-7974, hsa-mir-7976, hsa-mir-8055, hsa-mir-8064, hsa-mir-8066, hsa-mir-8076, hsa-mir-8077, hsa-mir-8086, hsa-mir-877, hsa-mir-922, hsa-mir-92a-1, hsa-mir-93, hsa-mir-933, hsa-mir-937, hsa-mir-939, hsa-mir-940, hsa-mir-941-1, hsa-mir-941-2, hsa-mir-941-3, hsa-mir-941-4,
hsa-mir-941-5, hsa-mir-942, hsa-mir-943, hsa-mir-95, hsa-mir-96
